RANBP1
Homo sapiens, miEAA, miRTarBase mature

microRNAs (15):
hsa-miR-186-5p hsa-miR-190a-3p hsa-miR-24-3p hsa-miR-3646 hsa-miR-3662 hsa-miR-410-3p hsa-miR-4277 hsa-miR-4780 hsa-miR-548c-3p hsa-miR-5584-3p hsa-miR-584-3p hsa-miR-6083 hsa-miR-623 hsa-miR-6507-5p hsa-miR-6780b-3p
